GO0005154 epidermal growth factor receptor binding
Mus musculus, miEAA, miRWalk GO mature

microRNAs (9):
mmu-let-7b-5p, mmu-miR-17-5p, mmu-miR-223-3p, mmu-miR-24-3p, mmu-miR-297a-5p, mmu-miR-340-5p, mmu-miR-34b-5p, mmu-miR-7b-5p, mmu-miR-9-5p
